macrophage - Thoracic Thymus
Homo sapiens, Enrichr library HuBMAP ASCTplusB augmented 2022

Set type: marker genes of a cell type
Resource: https://hubmapconsortium.github.io/ccf-asct-reporter/

Genes (106):
- ACKR1 (atypical chemokine receptor 1 (Duffy blood group))
- APLNR (apelin receptor)
- APOE (apolipoprotein E)
- BCAM (basal cell adhesion molecule (Lutheran blood group))
- C12orf56 (chromosome 12 open reading frame 56)
- C1QA (complement C1q A chain)
- C1QB (complement C1q B chain)
- C1QC (complement C1q C chain)
- C1R (complement C1r)
- C1S (complement C1s)
- C3 (complement C3)
- C7 (complement C7)
- CALML3 (calmodulin like 3)
- CCDC3 (coiled-coil domain containing 3)
- CCDC8 (coiled-coil domain containing 8 subunit of 3M complex)
- CCL13 (C-C motif chemokine ligand 13)
- CCL18 (C-C motif chemokine ligand 18)
- CCL19 (C-C motif chemokine ligand 19)
- CCL2 (C-C motif chemokine ligand 2)
- CCL8 (C-C motif chemokine ligand 8)
- CD14 (CD14 molecule)
- CD207 (CD207 molecule)
- CD68 (CD68 molecule)
- CDS1 (CDP-diacylglycerol synthase 1)
- CFC1 (cryptic, EGF-CFC family member 1)
- CLEC10A (C-type lectin domain containing 10A)
- CLEC4F (C-type lectin domain family 4 member F)
- CLU (clusterin)
- CMKLR1 (chemerin chemokine-like receptor 1)
- CNTN4 (contactin 4)
- COXFA4L3 (cytochrome c oxidase associated subunit FA4L3)
- CPE (carboxypeptidase E)
- CREG1 (cellular repressor of E1A stimulated genes 1)
- CSTA (cystatin A)
- CXCL9 (C-X-C motif chemokine ligand 9)
- CYP26B1 (cytochrome P450 family 26 subfamily B member 1)
- DCN (decorin)
- DMRT2 (doublesex and mab-3 related transcription factor 2)
- DSC3 (desmocollin 3)
- EHF (ETS homologous factor)
- ENTREP1 (endosomal transmembrane epsin interactor 1)
- EPB41L3 (erythrocyte membrane protein band 4.1 like 3)
- ESRP1 (epithelial splicing regulatory protein 1)
- FCGR3A (Fc gamma receptor IIIa)
- FMOD (fibromodulin)
- FOXN1 (forkhead box N1)
- FREM1 (FRAS1 related extracellular matrix 1)
- GASK1B (golgi associated kinase 1B)
- GPNMB (glycoprotein nmb)
- HAO2 (hydroxyacid oxidase 2)
- HBA1 (hemoglobin subunit alpha 1)
- HCAR2 (hydroxycarboxylic acid receptor 2)
- HK3 (hexokinase 3)
- HMCN2 (hemicentin 2)
- HSPB8 (heat shock protein family B (small) member 8)
- IDO1 (indoleamine 2,3-dioxygenase 1)
- IGSF21 (immunoglobin superfamily member 21)
- IL1R2 (interleukin 1 receptor type 2)
- KRT14 (keratin 14)
- KRT17 (keratin 17)
- KRT5 (keratin 5)
- KRT6A (keratin 6A)
- LGALS2 (galectin 2)
- LGMN (legumain)
- LTF (lactotransferrin)
- MAPK4 (mitogen-activated protein kinase 4)
- MARCO (macrophage receptor with collagenous structure)
- MMP9 (matrix metallopeptidase 9)
- MRAS (muscle RAS oncogene homolog)
- MS4A7 (membrane spanning 4-domains A7)
- MYH8 (myosin heavy chain 8)
- NPNT (nephronectin)
- PARD6G (par-6 family cell polarity regulator gamma)
- PARVB (parvin beta)
- PAX9 (paired box 9)
- PKP1 (plakophilin 1)
- PTGER3 (prostaglandin E receptor 3)
- PTPRT (protein tyrosine phosphatase receptor type T)
- RHPN2 (rhophilin Rho GTPase binding protein 2)
- RNASE1 (ribonuclease A family member 1, pancreatic)
- S100A14 (S100 calcium binding protein A14)
- S100A8 (S100 calcium binding protein A8)
- S100A9 (S100 calcium binding protein A9)
- SCEL (sciellin)
- SELENOP (selenoprotein P)
- SERPINB5 (serpin family B member 5)
- SIGLEC1 (sialic acid binding Ig like lectin 1)
- SIGLEC7 (sialic acid binding Ig like lectin 7)
- SIX2 (SIX homeobox 2)
- SLC26A9 (solute carrier family 26 member 9)
- SLC40A1 (solute carrier family 40 member 1)
- SLCO2B1 (solute carrier organic anion transporter family member 2B1)
- SLPI (secretory leukocyte peptidase inhibitor)
- SMARCA1 (SNF2 related chromatin remodeling ATPase 1)
- SOD3 (superoxide dismutase 3)
- SPARCL1 (SPARC like 1)
- SPINK5 (serine peptidase inhibitor Kazal type 5)
- SPP1 (secreted phosphoprotein 1)
- STAB1 (general macrophages)
- SYNPO2 (synaptopodin 2)
- TACSTD2 (tumor associated calcium signal transducer 2)
- TBATA (thymus, brain and testes associated)
- TFF3 (trefoil factor 3)
- TMEM176B (transmembrane protein 176B)
- TRIM29 (tripartite motif containing 29)
- UBD (ubiquitin like modifier D)
